Gene list: gdap1
Organism: Homo sapiens
Source: Harmonizome dataset GeneRIF Biological Term Annotations
Set type: biological term
Association: gene-biological term associations from literature-supported statements describing functions of genes
Measurement: association by literature curation
ganglioside induced differentiation associated protein 1. This gene encodes a member of the ganglioside-induced differentiation-associated protein family, which may play a role in a signal transduction pathway during neuronal development. Mutations in this gene have been associated with various forms of Charcot-Marie-Tooth Disease and neuropathy. Two transcript variants encoding different isoforms and a noncoding variant have been identified for this gene. [provided by RefSeq, Feb 2012] (NCBI Entrez Gene Database, 54332)

Genes (4):
- GDAP1 (ganglioside induced differentiation associated protein 1)
- YY1 (YY1 transcription factor)
- PRX (periaxin)
- MFN2 (mitofusin 2)
